nmda
Homo sapiens, Harmonizome dataset Phosphosite Textmining Biological Term Annotations

Set type: biological term
Association: protein-biological term associations by occurrence of biological term in abstracts of publications describing phosphosite on protein
Measurement: association by text-mining

Genes (81):
PRKCA, EIF4B, EPHA4, PTK2, ATP1A1, CACNG2, FYN, CREB1, PTEN, GRIN2C, MAPK1, MAPK14, PPP1CA, PPP1R1B, MYL9, MSN, PPP1R9B, DLGAP1, CAMK4, SLC12A5, ARHGEF7, H3-3B, GRIN2B, DLG2, MAPK3,
GRIA1, TH, PSMC5, CLCN3, EIF4E, PDGFRB, PPP1R1A, GABBR1, GRIA2, CREBBP, PRKCB, KCNJ6, SRC, CAMK2D, GSK3B, TRPV1, GABRG2, AKT1, GRIA3, NOS1, GRIK2, EPHB2, DLG1, NTRK2, EIF4G3,
CAMK2A, STMN2, PDPK1, WASF1, VASP, RPS6, GRIN1, CACNB2, CACNB1, KCNA4, DAPK1, DPYSL2, PIP5K1C, CDK5, RPS6KA5, MAPT, DLG4, PTK2B, CPEB1, RB1, CAMK1, PTPN5, GABBR2, NEFL, MTOR,
CTNNB1, KCNB1, GSK3A, ETV1, KALRN, GRIN2A
